Set: ARO1
Species: Saccharomyces cerevisiae
Database: YeastEnrichr library PPI Hubs BioGRID 2018
Set type: interaction partners of the named gene

Genes (58):
AHA1, ATG12, CCT8, CMR1, CSE4, CUZ1, DHH1, EFT1, ERP2, ESP1, GDH1, GFA1, HHF1, HHF2, HOG1, HRD1, HSC82, HSP82, IDH2, IRC20, ISW1, KSP1, LSB3, LSM8, MAE1,
MMS22, MOB1, PFK1, PMP1, PSA1, PUF3, RAD51, RFA3, RPL16A, RPN1, RPN10, RPN11, RPN9, RPS0A, RPS0B, RPT1, RPT6, RVB1, RVB2, SAM1, SBP1, SPB4, SPT7, SSB1, SSB2,
SWM1, TMA108, TRP3, TUB1, UBP3, VAM6, YHB1, YKU80
